Organism: Homo sapiens
Source: Enrichr library Rummagene signatures
Set type: gene sets mined from supplementary tables of open-access papers
Resource: https://rummagene.com/

Labelled down (17):
- ANP32B (acidic nuclear phosphoprotein 32 family member B)
- CBS (cystathionine beta-synthase)
- CBX2 (chromobox 2)
- CDCA7L (cell division cycle associated 7 like)
- FBL (fibrillarin rRNA 2'-O-methyltransferase)
- H1-1 (H1.1 linker histone, cluster member)
- H1-3 (H1.3 linker histone, cluster member)
- H1-4 (H1.4 linker histone, cluster member)
- H2AC21 (H2A clustered histone 21)
- ITPRIPL1 (ITPRIP like 1)
- LBR (lamin B receptor)
- MCUB (mitochondrial calcium uniporter dominant negative subunit beta)
- NIBAN1 (niban apoptosis regulator 1)
- PARP1 (poly(ADP-ribose) polymerase 1)
- PTMA (prothymosin alpha)
- SSRP1 (structure specific recognition protein 1)
- TMSB15A (thymosin beta 15A)

Gene set: PMC10055287-media-8.xlsx-Gene Sets-Gorospe SEN Down
Study: PMC10055287
